Relations of Homo sapiens ADAMTSL2 in curated interaction databases, through Pathway Commons

ADAMTSL2 interacts with FBLN1 (BioGRID) [PMID 21988832]; HOXA1 (IntAct/BioGRID) [PMID 21653829]; NECAB2 (IntAct) [PMID 23455924].